negative regulation of reproductive process (GO:2000242)
Drosophila melanogaster, FlyEnrichr library GO Biological Process GeneRIF Predicted zscore

Set type: genes predicted for the term from their co-expression with genes already linked to it

Genes (105):
S sano 18w Dll trn Toll-7 klar nkd Sxl rols dlp EcR Egfr Psi Cirl Tnks Blimp-1 gukh ft wg ec salr hbs tara Cip4
Tollo fj mirr B-H1 Cad96Ca Cad99C dally heph hh ths ewg Nf1 rg fz2 Lrt ci ihog scrib ab wit dlg1 wnd emc fw noc
hid crb shf jvl ed sas pk Wnt5 kkv Dad ds sdk Sema2b ara sinu grn hth ogre jing knk AGO1 N Gli vari bowl
elB numb Nrx-IV pyd dve tkv so Ptp10D uif mid Nrg Dlish Inx2 eyg grh en vvl fng Ser Fas3 Inx3 stan esn Pcf11 PlexB
shg salm PKD drl Dys
